regulation of developmental growth (GO:0048638)
Mus musculus, miEAA, GO Annotations indirect mature

microRNAs (1):
- mmu-miR-503-5p
